Small Intestine Carcinoma
Homo sapiens, Harmonizome dataset DisGeNET Gene-Disease Associations

A small intestine cancer that develops from epithelial cells and is located_in the small intestine. (Human Disease Ontology, DOID_4907)

Link: https://www.disgenet.org/browser/0/1/0/C0238196
Set type: disease
Association: gene-disease associations curated from genetic association studies
Measurement: genetic association by data aggregation from genome-wide association and other genetic association studies

Genes (17):
- TP53 (tumor protein p53)
- KLK2 (kallikrein related peptidase 2)
- PDCD1 (programmed cell death 1)
- MLH1 (mutL homolog 1)
- UGT1A1 (UDP glucuronosyltransferase family 1 member A1)
- FGFR2 (fibroblast growth factor receptor 2)
- CTNNB1 (catenin beta 1)
- OLFM4 (olfactomedin 4)
- ERBB2 (erb-b2 receptor tyrosine kinase 2)
- CDO1 (cysteine dioxygenase type 1)
- MSH2 (mutS homolog 2)
- MSH6 (mutS homolog 6)
- RET (ret proto-oncogene)
- PTEN (phosphatase and tensin homolog)
- MRC1 (mannose receptor C-type 1)
- FBXO11 (F-box protein 11)
- SOX9 (SRY-box transcription factor 9)
